Organism: Homo sapiens
Source: Enrichr library DisGeNET
Set type: genes associated with a disease
Resource: https://www.disgenet.org

Genes (115):
ACD, ADA, ALDH2, APCDD1, ATR, BRCA1, BTG3, BUB1, CARTPT, CD1D, CD34, CD40, CD40LG, CD48, CD59, COQ2, CRP, CSF2, CSF3, DHFR, DKC1, DNAJC21, DOCK4, DOT1L, DUT,
E4F1, ELANE, EPO, ERCC6L2, ETV6, FAAP20, FANCA, FANCC, FANCD2, FANCE, FANCG, FANCM, FGF2, FLT3LG, G6PC3, G6PD, GALNT3, GATA2, GBA1, GLB1, GPI, GSTM1, HDAC9, HLA-C, HLA-DRB1,
IFNG, IL6, ITK, IVD, LIG4, LMBRD1, MECOM, MGMT, MIR21, MMAA, MMAB, MPL, MPO, MSN, MYSM1, NHP2, NLRC4, NRAS, PARN, PCCA, PCCB, PGM3, PIGA, PRF1, RAB27A,
RBM45, RECQL4, RHOJ, RNASEH2A, RPL27A, RPS14, RPS19, RTEL1, RUNX1, RUNX3, S100A1, S100B, SAMD9L, SBDS, SCARB2, SH2D1A, SLC46A1, SLX4, STAT3, STN1, TALDO1, TCIRG1, TCN2, TERC, TERF1,
TERT, TINF2, TNF, TNFRSF14, TNFRSF4, TNFRSF8, TNFSF11, TP53, TPMT, TPP1, UBE2T, WRAP53, WRN, XIAP, XRCC4

Gene list: Pancytopenia
